congenital myasthenic syndrome 3B
Homo sapiens, Alliance of Genome Resources disease annotations

A congenital myasthenic syndrome characterized by autosomal recessive inheritance of postsynaptic neuromuscular junction defects resulting in rapid decay in endplate current and a failure to reach the threshold for depolarization and early onset progressive muscular weakness that has material basis in homozygous or compound heterozygous mutation in the CHRND gene on chromosome 2q37.

Identifier: DOID:0110665
Synonyms: CMS3B; congenital myasthenic syndrome 3B, fast-channel
Parent terms: is a autosomal recessive disease; is a congenital myasthenic syndrome; is a Congenital Myasthenic Syndrome, Fast-Channel
Evidence codes: IAGP association of genotype and phenotype

Associated genes (1):
- CHRND (cholinergic receptor nicotinic delta subunit): implicated, IAGP
